Crouzon syndrome-acanthosis nigricans syndrome
Homo sapiens, DISEASES (Jensen lab), knowledge channel; confidence from 1 to 5

A syndrome characterized by Crouzon-like features, premature synostosis of cranial sutures, and acanthosis nigricans that has material basis in heterozygous missense mutation in the FGFR3 gene on chromosome 4p16.

Identifier: DOID:0111161
Synonyms: CAN; Crouzon-dermoskeletal syndrome; Crouzonodermoskeletal Syndrome; Crouzon syndrome with acanthosis nigricans
Parent terms: is a autosomal dominant disease; is a syndrome; is a Crouzon syndrome; is a acanthosis nigricans

Genes annotated directly (1):
- FGFR3 (fibroblast growth factor receptor 3): confidence 5, MedlinePlus
